# ARID3A human tf ARCHS4 coexpression

Organism: Homo sapiens
Source: Enrichr library ARCHS4 TFs Coexp
Set type: genes whose expression correlates most with the named gene across public RNA-seq samples
Resource: http://amp.pharm.mssm.edu/archs4

Genes (299):
ABC7-42418200C9.1, AC005752.10, AC006509.7, AC008686.1, AC073055.2, AC073065.3, AC091493.1, AFMID, ALG14, ANKRD19P, APOBEC3D, APOOL, ARHGEF26, ARID3B, ARIH1, ATAD3C, AVL9, BCDIN3D, BMPR1B, BPNT1, BTBD7P1, BTN3A2, C10orf67, CA5A, CACNA1A,
CCDC170, CCNI2, CD47, CDKL1, CEP41, CEP43, CFAP251, CHST5, CHST6, CIBAR1P2, CICP27, CLDN16, CMB9-22P13.1, CNNM2, CNR2, CNTLN, COA8, COG7, COMMD4, CPEB1, CSF2RA, CTB-63M22.1, CTD-2062F14.2, CTD-2299E8.1, CTD-2521M24.4,
CYP2W1, DCUN1D3, DNAJB5P1, DNASE1, DNMT3A, DPP6, DPPA4, DUSP9, EEF1A1P31, EFCAB11, EMX2, ERCC4, EYA1, FADS3, FAM107A, FAM124A, FAM184B, FBXL17, FGF18, FGF8, FKBP9P1, FOXD2, FOXP1, GAPDHP72, GBP1P1,
GCM1, GDF15, GDPGP1, GFOD1, GJD2, GMFB, GPLD1, GPM6A, GPR35, GPR85, GTF2H5, GTF2IP13, H4C15, HEPACAM, HIC2, HMGN1P14, HMGN5, HNRNPA1P40, HNRNPA1P54, HS3ST1, HSPA4, HTATSF1P1, IBA57, IGDCC3, IGF2BP1,
IRF2BPL, ITPRIPL1, KB-1980E6.2, KCNG4, KCNJ2, KCNJ3, KCTD19, KLLN, LCMT2, LIN52, LIPH, LMOD3, LPIN3, LRRC37A, LRRC69, LRTM1, LYPD4, MACC1, MAFF, MARCKSL1P2, MARVELD2, MARVELD3, MAST4, MAVS, ME2,
MED19, MEMO1, METTL16, METTL2A, MIA2, MIDN, MIX23, MIXL1, MLLT3, MMAB, MMACHC, MOGAT3, MORC2, MRPS23, MTATP6P2, MTCO2P22, MTCYBP18, MTHFD2P1, MTND1P23, MTND4P24, MTND6P4, MTRNR2L5, MYO10, MYO15A, MYO3B,
NAALADL2, NABP1, NDUFV3, NEDD9, NEK8, NEUROD1, NEUROD2, NIFKP4, NOG, NOVA2, NPFFR1, NSUN5P2, NTNG1, NUBPL, ONECUT3, OXA1L, PABPN1, PAQR7, PAX5, PCDHA5, PCDHB1, PCNX2, PDE11A, PDGFA, PDZD7,
PGBD4, PITX1, PLAG1, PLCXD1, PLD5, PLEKHA3, PPARA, PPM1N, PRRG3, PTGIR, QPRT, RAB12, RAD54L2, RAD9A, RBM22P2, RGS16, RHD, RHOXF2B, RNASEH2B, RNF122, RNF168, RNF24, RP11-10O17.1, RP11-111M22.2, RP11-154D6.2,
RP11-179A10.2, RP11-229P13.2, RP11-24B13.2, RP11-290O12.1, RP11-292B8.2, RP11-324H7.1, RP11-334E6.2, RP11-346I3.2, RP11-350G24.2, RP11-354K4.1, RP11-358L22.2, RP11-43P5.1, RP11-44M6.3, RP11-473P24.2, RP11-484L7.1, RP11-503N18.5, RP11-617J18.1, RP11-628J14.1, RP11-694O4.1, RP11-820K3.2, RP11-93O17.2, RP13-93L13.2, RP3-455H14.1, RP3-499B10.3, RP4-569D19.5,
RP5-928E24.4, RP5-994D16.11, RPGRIP1, RPL31P11, RPL32P3, RPL3P4, RPS3AP46, RPS6KA6, RPSAP48, RSKR, SCAND2P, SCIN, SCLY, SCUBE1, SCYL3, SENP2, SFI1, SHOX, SINHCAFP3, SIX3, SLC13A5, SLC25A45, SLC25A48, SLC2A4, SLC35G3,
SLC60A2P1, SLITRK2, SLITRK4, SLITRK5, SNX22, SP5, SPATA17, SPATA4, SSH1, ST3GAL2, STPG1, SULT1A1, SUZ12P1, TGM7, TIMM50, TNFSF13B, TPH1, TRIM41, TRIM72, TRIML2, TSLIG1, TSPAN14, TTC28, TTPAL, U2AF1L4,
UBTFL9, USP27X, USP8, VDAC1P8, VRK3, WIPF3, YIPF4, Z97634.3, ZBTB8A, ZC2HC1C, ZC3H18, ZC3H8, ZNF26, ZNF268, ZNF302, ZNF320, ZNF333, ZNF397, ZNF414, ZNF688, ZNF70, ZNG1C, ZNHIT1, ZSWIM1
